Set: Malignant neoplasm of colon stage IV
Species: Homo sapiens
Database: Enrichr library DisGeNET
Set type: genes associated with a disease
Resource: https://www.disgenet.org

Genes (56):
ERCC1, EGFR, FBLN1, TGFBI, SLC5A5, MTHFR, MT-CO2, E2F1, MIR675, ITGAM, CBS, TCIM, HMGA1, PCNA, BRAF, TGFB2, FSCN1, ESR2, SLC1A5, NME1, MYCN, CD44, MUC2, CXCL17, PGK1,
VTA1, SERPINE1, MIR126, VEGFA, SELE, KRAS, TYMS, CD28, CAV1, TPX2, NDRG1, TP53, CCND1, IFNG, EZH2, NPM1, OBP2A, PROM1, TNFRSF9, DRG1, DGKZ, SMPD1, LGALS3, EPCAM, PROX1,
TNFSF10, AKT1, PRB1, HSP90AA1, PMEPA1, KIF22
